# Toxemia

Organism: Homo sapiens
Source: Rat Genome Database disease ontology annotations
Evidence codes: ISO sequence orthology

A condition produced by the presence of toxins or other harmful substances in the BLOOD.

Genes annotated directly (1):
- TREM1 (triggering receptor expressed on myeloid cells 1): ameliorates, ISO PMID:17230441

Further genes annotated to more specific terms (165):
ABCB1, ABCB11, ABCC2, ABCC8, ACE, ACHE, ACTC1, ADAMTS1, ADIPOQ, ADIPOR2, ADRA2A, AGTR1, AGTR2, AHR, AKT1, ALDOA, ALOX5, APOA1, APOB, APOE, ASL, ASS1, ATF2, ATP5F1A, BAX,
BCHE, BCL2, C5AR1, CASP1, CASP3, CASP7, CASP9, CBS, CCL2, CCL5, CCR1, CD14, CD40, CEBPB, CPS1, CS, CSF3, CX3CL1, CXCL1, CXCL2, CXCL5, CXCL6, EDN1, EP300, EPHX2,
EPO, F12, F2, F3, F5, F7, F8, FAS, FGA, FOXP3, GCH1, GFER, GHR, GPT, GSR, HMGB1, HMOX1, HSF1, HSPA9, HSPD1, HTR2A, ICAM1, IDO1, IDO2, IFNG,
IGF1, IGFALS, IGFBP1, IGFBP3, IGFBP5, IL10, IL13, IL1A, IL1B, IL1RN, IL32, IL6, IRAK3, IRS1, ITGA2B, ITGB3, KEAP1, LBP, LCN2, LPCAT1, LTC4S, MAP2, MAPK14, MAPK8, MC4R,
MIF, MIR146A, MIR155, MME, MMP3, MT2A, MT3, MUC2, MYH6, MYH7, NFE2L2, NFKBIA, NOS2, NOS3, NPY, NR3C1, OTC, PCK1, PCK2, PCSK1, PCSK2, PECAM1, PF4, PGF, PLA2G7,
PLAT, PPARG, PRKAA1, PRKN, PROC, PTAFR, PTGER1, PTGER2, PTGER3, PTGER4, PTGIS, PTGS2, REN, SERPINC1, SERPINE1, SERPINF1, SERPING1, SLC18A3, SLC22A1, SLC22A2, SLC38A3, SLC38A5, SLC7A5, SLPI, SOCS1,
SOCS3, SOD2, SPARC, STAT5B, TBXA2R, TBXAS1, TDO2, TFPI, THBD, TIMP3, TLR2, TLR4, TNF, VCAM1, VWF

Identifier: DOID:9008067
Synonyms: Toxemias
Parent terms: is a Bacterial Infections and Mycoses
Child terms with annotated genes: Endotoxemia (166)
